Organism: Homo sapiens
Source: Harmonizome dataset PFOCR Pathway Figure Associations 2024
Set type: pathway
Association: protein-pathway associations extracted from figures in published literature
Measurement: association by literature curation

Genes (7):
- SMAD4 (SMAD family member 4)
- SMAD3 (SMAD family member 3)
- STAT1 (signal transducer and activator of transcription 1)
- SMAD7 (SMAD family member 7)
- SMAD2 (SMAD family member 2)
- JAK1 (Janus kinase 1)
- NOD2 (nucleotide binding oligomerization domain containing 2)

Gene set: PMC209413__F1
The TGF-β/Smad pathway and its interrelationship with mediators of inflammatory signals (Pathway Figure Optical Character Recognition, )
Study: PMC209413
Link: https://pfocr.wikipathways.org/figures/PMC209413__F1.html
